Gene set: LADIRATUZUMAB VEDOTIN
Species: Homo sapiens
Database: Harmonizome dataset DGIdb Drug Targets 2026
Link: https://dgidb.org/results?searchType=drug&searchTerms=LADIRATUZUMAB VEDOTIN
Set type: drug
Association: protein-drug associations by data aggregation and curation
Measurement: association by data aggregation

Genes (16):
SLC39A6, TUBA1C, TUBB2B, TUBA3E, TUBA3C, TUBB4A, TUBA4A, TUBB3, TUBB6, TUBB8, TUBA1B, TUBB4B, TUBA1A, TUBB2A, TUBB1, TUBB
